Transcription factor: EP400 (E1A binding protein p400) (part 1 of 3)
Species: Homo sapiens
Database: TFLink, small- and large-scale evidence

Targets (10648):
A1BG, A2M, A3GALT2, AAAS, AACS, AADAT, AAGAB, AAK1, AAMDC, AAMP, AANAT, AAR2, AARS1, AARS2, AARSD1, AASDH, AASDHPPT, AATF, ABCA1, ABCA10, ABCA3, ABCA5, ABCA7, ABCB10, ABCB6,
ABCB7, ABCB8, ABCB9, ABCC10, ABCC5, ABCC8, ABCD1, ABCD4, ABCE1, ABCF1, ABCF2, ABCF3, ABCG1, ABCG4, ABHD10, ABHD11, ABHD12, ABHD13, ABHD14A, ABHD14A-ACY1, ABHD14B, ABHD16A, ABHD17A, ABHD17C, ABHD18,
ABHD2, ABHD3, ABHD5, ABHD6, ABI1, ABI2, ABITRAM, ABL1, ABL2, ABLIM2, ABR, ABRAXAS1, ABRAXAS2, ABT1, ABTB1, ABTB2, ACAA1, ACAA2, ACACA, ACAD10, ACAD11, ACAD8, ACAD9, ACADM, ACADSB,
ACADVL, ACAP2, ACAP3, ACAT2, ACBD3, ACBD4, ACBD5, ACBD6, ACBD7, ACCS, ACD, ACE, ACER2, ACIN1, ACKR2, ACKR3, ACLY, ACO1, ACO2, ACOT11, ACOT13, ACOT2, ACOT7, ACOT8, ACOT9,
ACOX1, ACOX3, ACP1, ACP2, ACSBG2, ACSF2, ACSL1, ACSL3, ACSM1, ACSM3, ACSS2, ACSS3, ACTB, ACTG1, ACTL6A, ACTL6B, ACTL8, ACTMAP, ACTN1, ACTN3, ACTN4, ACTR10, ACTR1A, ACTR1B, ACTR2,
ACTR3, ACTR3B, ACTR3C, ACTR5, ACTR6, ACTR8, ACVR1, ACVR1B, ACVR2A, ACVR2B, ACY1, ACYP1, ACYP2, ADA, ADAM10, ADAM11, ADAM12, ADAM15, ADAM17, ADAM19, ADAM22, ADAM23, ADAM29, ADAM9, ADAMTS1,
ADAMTS17, ADAMTS18, ADAMTS20, ADAMTS5, ADAMTS6, ADAMTSL2, ADAMTSL5, ADAR, ADARB1, ADAT1, ADAT2, ADAT3, ADCK1, ADCK2, ADCK5, ADCY3, ADCY6, ADCY7, ADCY9, ADD1, ADD2, ADD3, ADGRA3, ADGRB2, ADGRB3,
ADGRE2, ADGRE3, ADGRG1, ADGRG7, ADGRL1, ADGRL3, ADGRV1, ADH4, ADH5, ADHFE1, ADIPOR1, ADIPOR2, ADISSP, ADK, ADM, ADNP, ADNP2, ADO, ADORA2A, ADPGK, ADPRHL1, ADPRM, ADPRS, ADRA1B, ADRA2A,
ADRA2B, ADRM1, ADSL, ADSS1, ADSS2, AEBP2, AEN, AFAP1, AFDN, AFF1, AFF4, AFG1L, AFG2A, AFG2B, AFG3L2, AFMID, AFTPH, AGA, AGAP1, AGAP2, AGAP3, AGBL2, AGBL3, AGBL4, AGER,
AGFG2, AGGF1, AGK, AGL, AGO1, AGO2, AGO3, AGPAT1, AGPAT2, AGPAT3, AGPAT4, AGPAT5, AGPS, AHCTF1, AHCY, AHCYL1, AHCYL2, AHDC1, AHI1, AHSA1, AHSA2P, AIDA, AIF1L, AIFM1, AIFM2,
AIG1, AIMP1, AIMP2, AIRIM, AJUBA, AK1, AK2, AK3, AK4, AK5, AK6, AK7, AK9, AKAP1, AKAP10, AKAP11, AKAP17A, AKAP3, AKAP6, AKAP8, AKAP8L, AKAP9, AKIP1, AKIRIN1, AKIRIN2,
AKNAD1, AKR1A1, AKR1B1, AKR1D1, AKR7A2, AKT1, AKT1S1, AKT2, AKT3, AKTIP, ALAS1, ALCAM, ALDH18A1, ALDH1B1, ALDH2, ALDH3A1, ALDH3B1, ALDH4A1, ALDH5A1, ALDH6A1, ALDH7A1, ALDOA, ALG1, ALG10, ALG10B,
ALG12, ALG13, ALG14, ALG1L2, ALG2, ALG3, ALG5, ALG6, ALG8, ALG9, ALK, ALKBH1, ALKBH2, ALKBH3, ALKBH4, ALKBH5, ALKBH6, ALKBH7, ALMS1, ALOX15, ALOX5, ALOXE3, ALPK1, ALPL, ALS2,
ALX3, ALYREF, AMACR, AMBP, AMBRA1, AMD1, AMDHD1, AMDHD2, AMER2, AMFR, AMIGO1, AMIGO2, AMIGO3, AMMECR1, AMMECR1L, AMN1, AMOT, AMOTL1, AMOTL2, AMPD2, AMPD3, AMY2B, AMZ2, ANAPC1, ANAPC10,
ANAPC11, ANAPC13, ANAPC15, ANAPC16, ANAPC2, ANAPC4, ANAPC5, ANAPC7, ANG, ANGEL1, ANGEL2, ANGPT1, ANGPTL6, ANK1, ANKAR, ANKEF1, ANKFY1, ANKH, ANKIB1, ANKLE2, ANKMY1, ANKMY2, ANKRA2, ANKRD10, ANKRD11,
ANKRD12, ANKRD13A, ANKRD13B, ANKRD13C, ANKRD13C-DT, ANKRD13D, ANKRD16, ANKRD17, ANKRD18A, ANKRD18B, ANKRD20A3P, ANKRD23, ANKRD24, ANKRD27, ANKRD28, ANKRD31, ANKRD33B, ANKRD34A, ANKRD34C, ANKRD35, ANKRD36, ANKRD36B, ANKRD36C, ANKRD37, ANKRD39,
ANKRD40, ANKRD42, ANKRD44, ANKRD46, ANKRD49, ANKRD50, ANKRD53, ANKRD54, ANKRD55, ANKRD65, ANKRD9, ANKS1A, ANKS3, ANKS6, ANKUB1, ANKZF1, ANLN, ANO1, ANO10, ANO6, ANO7, ANO8, ANO9, ANP32A, ANP32B,
ANP32D, ANP32E, ANTKMT, ANTXR2, ANXA11, ANXA2, ANXA2R, ANXA4, ANXA6, ANXA7, ANXA9, AOPEP, AP1AR, AP1B1, AP1G1, AP1G2, AP1M1, AP1S1, AP1S2, AP1S3, AP2A1, AP2A2, AP2B1, AP2M1, AP2S1,
AP3B2, AP3D1, AP3M1, AP3M2, AP3S1, AP3S2, AP4B1, AP4E1, AP4M1, AP4S1, AP5M1, AP5S1, AP5Z1, APAF1, APBA1, APBA2, APBA3, APBB1, APBB2, APBB3, APC, APC2, APEH, APEX1, APEX2,
APH1A, APH1B, API5, APIP, APLN, APLP1, APMAP, APOBEC3A, APOL2, APOL3, APOLD1, APOO, APOOL, APP, APPBP2, APPL2, APRT, APTX, AQP3, AQP4, AQR, ARAF, ARAP1, ARB2A, ARC,
ARCN1, AREL1, ARF1, ARF3, ARF4, ARF5, ARF6, ARFGAP1, ARFGAP2, ARFGAP3, ARFGEF1, ARFGEF2, ARFIP1, ARFIP2, ARFRP1, ARG2, ARGLU1, ARHGAP1, ARHGAP10, ARHGAP11A, ARHGAP11B, ARHGAP12, ARHGAP15, ARHGAP17, ARHGAP18,
ARHGAP19, ARHGAP21, ARHGAP22, ARHGAP25, ARHGAP26, ARHGAP27, ARHGAP28, ARHGAP29, ARHGAP32, ARHGAP33, ARHGAP4, ARHGAP40, ARHGAP44, ARHGAP45, ARHGAP5, ARHGAP6, ARHGAP8, ARHGAP9, ARHGDIA, ARHGDIG, ARHGEF1, ARHGEF11, ARHGEF12, ARHGEF17, ARHGEF18,
ARHGEF19, ARHGEF2, ARHGEF25, ARHGEF28, ARHGEF3, ARHGEF37, ARHGEF38, ARHGEF39, ARHGEF6, ARHGEF7, ARHGEF9, ARID1A, ARID1B, ARID2, ARID3A, ARID3B, ARID4A, ARIH1, ARIH2, ARK2C, ARK2N, ARL1, ARL10, ARL14EP, ARL15,
ARL16, ARL17A, ARL2, ARL2-SNX15, ARL2BP, ARL3, ARL4A, ARL5A, ARL5B, ARL6, ARL6IP1, ARL6IP4, ARL6IP6, ARL8B, ARMC1, ARMC10, ARMC5, ARMC6, ARMC7, ARMC8, ARMCX4, ARMCX5, ARMH1, ARMH3, ARMH4,
ARNT, ARNT2, ARPC1A, ARPC1B, ARPC2, ARPC3, ARPC4, ARPC4-TTLL3, ARPC5, ARPC5L, ARPIN, ARPIN-AP3S2, ARPP19, ARPP21, ARRB1, ARRB2, ARRDC2, ARRDC3, ARRDC4, ARSA, ARSF, ARSG, ARSK, ARSL, ART5,
ARV1, ARVCF, ARX, ASAH1, ASAH2B, ASAP1, ASAP2, ASB1, ASB3, ASB6, ASCC1, ASCC2, ASCC3, ASDURF, ASF1A, ASF1B, ASH1L, ASH2L, ASIC4, ASMTL, ASNS, ASNSD1, ASPH, ASPHD1, ASPHD2,
ASPM, ASPNAT, ASPSCR1, ASS1, ASTE1, ASTL, ASTN2, ASXL1, ASXL2, ASXL3, ATAD1, ATAD2, ATAD2B, ATAD3A, ATAD3B, ATAD3C, ATAD5, ATAT1, ATE1, ATF1, ATF3, ATF4, ATF5, ATF6, ATF6B,
ATF7, ATF7-NPFF, ATF7IP, ATG10, ATG101, ATG12, ATG13, ATG14, ATG16L1, ATG16L2, ATG2A, ATG3, ATG4A, ATG4B, ATG4C, ATG5, ATG7, ATG9A, ATG9B, ATIC, ATL1, ATL2, ATL3, ATM, ATMIN,
ATN1, ATOH1, ATOSA, ATOSB, ATOX1, ATP10B, ATP10D, ATP11A, ATP11C, ATP12A, ATP13A1, ATP13A4, ATP1A1, ATP1A3, ATP1B3, ATP23, ATP2A2, ATP2A3, ATP2B1, ATP2B2, ATP2B3, ATP2B4, ATP5F1A, ATP5F1B, ATP5F1C,
ATP5F1D, ATP5F1E, ATP5MC1, ATP5MC2, ATP5MC3, ATP5ME, ATP5MF, ATP5MF-PTCD1, ATP5MG, ATP5MJ, ATP5MK, ATP5PB, ATP5PD, ATP5PF, ATP5PO, ATP6AP1, ATP6V0A1, ATP6V0A2, ATP6V0B, ATP6V0C, ATP6V0D1, ATP6V0E1, ATP6V0E2, ATP6V1A, ATP6V1B2,
ATP6V1D, ATP6V1E1, ATP6V1E2, ATP6V1G1, ATP6V1G2, ATP6V1G2-DDX39B, ATP6V1H, ATP7A, ATP8B2, ATP8B4, ATP9B, ATPAF1, ATPAF2, ATPSCKMT, ATR, ATRAID, ATRIP, ATRNL1, ATRX, ATXN10, ATXN1L, ATXN2, ATXN2L, ATXN3, ATXN7,
ATXN7L1, ATXN7L2, ATXN7L3, ATXN7L3B, AUH, AUNIP, AUP1, AURKA, AURKAIP1, AURKB, AUTS2, AVIL, AVL9, AXIN2, AZI2, AZIN1, AZIN2, B2M, B3GALNT2, B3GALT2, B3GALT4, B3GAT3, B3GNT2, B3GNT4, B4GALNT1,
B4GALNT3, B4GALT1, B4GALT2, B4GALT3, B4GALT4, B4GALT5, B4GALT6, B4GALT7, B4GAT1, B9D1, BAALC, BABAM2, BACE1, BACH1, BACH2, BAD, BAG1, BAG2, BAG3, BAG4, BAG5, BAG6, BAHCC1, BAHD1, BAIAP2,
BAIAP3, BAK1, BANF1, BANK1, BANP, BAP1, BAP18, BARHL2, BATF3, BAX, BAZ1A, BAZ1B, BAZ2A, BAZ2B, BBC3, BBIP1, BBLN, BBOF1, BBS1, BBS10, BBS2, BBS4, BBS5, BBS9, BBX,
BCAP29, BCAP31, BCAR1, BCAR3, BCAS2, BCAS3, BCAT1, BCAT2, BCCIP, BCDIN3D, BCKDHA, BCKDHB, BCKDK, BCL10, BCL11A, BCL11B, BCL2, BCL2L1, BCL2L11, BCL2L12, BCL2L13, BCL2L2, BCL3, BCL7B, BCL7C,
BCL9, BCL9L, BCLAF1, BCO1, BCOR, BCORL1, BCS1L, BDH1, BDNF, BDP1, BECN1, BEGAIN, BEND3, BEND5, BEND6, BEST1, BEST3, BET1, BET1L, BEX1, BEX3, BEX4, BFAR, BFSP1, BHLHA15,
BHLHE40, BICD1, BICD2, BICDL1, BICRA, BICRAL, BID, BIN3, BIRC2, BIRC3, BIRC5, BIRC6, BIVM, BKGD, BLCAP, BLM, BLMH, BLOC1S1, BLOC1S2, BLOC1S3, BLOC1S4, BLOC1S5, BLOC1S5-TXNDC5, BLOC1S6, BLTP2,
BLTP3B, BLVRB, BLZF1, BMAL1, BMERB1, BMF, BMI1, BMP2K, BMP4, BMP7, BMP8A, BMP8B, BMPER, BMPR1B, BMPR2, BMS1, BNC2, BNIP1, BNIP2, BNIP3, BNIP3L, BOC, BOD1, BOD1L1, BOLA1,
BOLA3, BOP1, BORA, BORCS5, BORCS7, BORCS7-ASMT, BORCS8, BPGM, BPHL, BPNT2, BPTF, BRAF, BRAP, BRAT1, BRCA1, BRCA2, BRCC3, BRD1, BRD10, BRD2, BRD3, BRD3OS, BRD4, BRD7, BRD8,
BRD9, BRF1, BRF2, BRI3, BRI3BP, BRINP1, BRINP3, BRIP1, BRIX1, BRK1, BRME1, BRMS1, BRMS1L, BROX, BRPF1, BRPF3, BRSK1, BRSK2, BRWD1, BRWD3, BSCL2, BSDC1, BSG, BSN, BTAF1,
BTBD1, BTBD10, BTBD2, BTBD3, BTBD7, BTBD9, BTD, BTF3, BTF3L4, BTG1, BTG2, BTK, BTN3A1, BTN3A3, BTRC, BUB1, BUB1B, BUB3, BUD13, BUD23, BUD31, BYSL, BZW1, BZW2, C10orf143,
C10orf90, C11orf24, C11orf68, C11orf71, C11orf96, C11orf98, C12orf43, C12orf60, C12orf76, C14orf119, C14orf39, C14orf93, C15orf40, C15orf61, C15orf62, C16orf46, C16orf86, C16orf95, C17orf100, C17orf107, C17orf113, C17orf58, C17orf67, C17orf75, C18orf21,
C18orf32, C18orf54, C19orf12, C19orf25, C19orf38, C19orf44, C19orf47, C19orf48P, C19orf53, C19orf73, C1D, C1GALT1, C1GALT1C1, C1orf122, C1orf159, C1orf174, C1orf198, C1orf21, C1orf35, C1orf52, C1orf53, C1orf56, C1orf74, C1QBP, C1QL1,
C1QTNF2, C1QTNF3, C1QTNF6, C1QTNF7, C1RL, C2, C20orf204, C20orf96, C21orf58, C21orf91, C22orf23, C22orf39, C22orf46P, C2CD2L, C2CD3, C2CD4A, C2CD5, C2orf15, C2orf42, C2orf68, C2orf69, C2orf76, C2orf81, C2orf92, C3orf18,
C3orf38, C3orf52, C3orf80, C4orf33, C4orf36, C4orf46, C5orf15, C5orf22, C5orf24, C5orf34, C5orf63, C6orf120, C6orf136, C6orf141, C6orf163, C6orf47, C6orf52, C6orf58, C6orf62, C6orf89, C7orf25, C7orf33, C8G, C8orf33, C8orf44,
C8orf76, C8orf82, C8orf88, C9orf40, C9orf43, C9orf50, C9orf57, C9orf72, C9orf85, CA11, CA12, CA13, CA9, CAAP1, CAB39L, CABIN1, CABLES1, CABLES2, CABP1, CABP7, CABYR, CACFD1, CACHD1, CACNA1A, CACNA1D,
CACNA1H, CACNA2D4, CACNB1, CACNB2, CACNB3, CACNG2, CACTIN, CACUL1, CACYBP, CAD, CADM1, CADM3, CADM4, CADPS, CAGE1, CALB1, CALCOCO1, CALCOCO2, CALHM2, CALHM6, CALM1, CALM2, CALM3, CALN1, CALR,
CALR3, CALU, CAMK2B, CAMK2D, CAMK2G, CAMK2N1, CAMK2N2, CAMK4, CAMKK1, CAMKK2, CAMKMT, CAMKV, CAMLG, CAMSAP1, CAMSAP2, CAMSAP3, CAMTA1, CAMTA2, CAND1, CAND2, CANT1, CANX, CAP1, CAPG, CAPN1,
CAPN10, CAPN15, CAPN7, CAPNS1, CAPRIN1, CAPS2, CAPZA1, CAPZA2, CAPZB, CARD14, CARD8, CARF, CARHSP1, CARINH, CARM1, CARMIL1, CARMIL2, CARMIL3, CARNMT1, CARS1, CARS2, CASC3, CASD1, CASK, CASKIN2,
CASP2, CASP3, CASP6, CASP7, CASP9, CAST, CASTOR1, CASTOR3P, CASZ1, CATSPERD, CATSPERE, CATSPERG, CATSPERQ, CBFA2T2, CBFA2T3, CBFB, CBL, CBLB, CBLL1, CBLN3, CBX1, CBX2, CBX3, CBX4, CBX5,
CBX6, CBX7, CBX8, CBY1, CC2D1A, CC2D1B, CC2D2A, CC2D2B, CCAR1, CCAR2, CCDC102A, CCDC102B, CCDC106, CCDC107, CCDC110, CCDC112, CCDC117, CCDC12, CCDC121, CCDC122, CCDC124, CCDC125, CCDC126, CCDC127, CCDC13,
CCDC134, CCDC136, CCDC137, CCDC138, CCDC14, CCDC142, CCDC146, CCDC148, CCDC15, CCDC157, CCDC159, CCDC163, CCDC167, CCDC169, CCDC171, CCDC174, CCDC175, CCDC18, CCDC181, CCDC183, CCDC186, CCDC191, CCDC22, CCDC24, CCDC25,
CCDC28B, CCDC32, CCDC33, CCDC34, CCDC38, CCDC40, CCDC47, CCDC51, CCDC57, CCDC59, CCDC6, CCDC61, CCDC62, CCDC66, CCDC7, CCDC71, CCDC71L, CCDC77, CCDC78, CCDC82, CCDC83, CCDC85C, CCDC86, CCDC87, CCDC88A,
CCDC88B, CCDC88C, CCDC9, CCDC90B, CCDC91, CCDC92, CCDC97, CCDC9B, CCER2, CCHCR1, CCL24, CCM2, CCM2L, CCN1, CCNA2, CCNB1, CCNB1IP1, CCNB3, CCNC, CCND3, CCNDBP1, CCNE1, CCNE2, CCNF, CCNG1,
CCNG2, CCNH, CCNI, CCNI2, CCNJ, CCNJL, CCNK, CCNL1, CCNL2, CCNO, CCNQ, CCNT1, CCNT2, CCNY, CCNYL1, CCP110, CCPG1, CCR10, CCS, CCSAP, CCSER1, CCT2, CCT3, CCT4, CCT5,
CCT6A, CCT6B, CCT7, CCT8, CCZ1, CCZ1B, CD151, CD163L1, CD164, CD200, CD24, CD247, CD2AP, CD2BP2, CD320, CD37, CD44, CD47, CD55, CD58, CD59, CD63, CD81, CD82, CD86,
CD9, CD99, CD99L2, CDADC1, CDAN1, CDC123, CDC14A, CDC16, CDC20, CDC23, CDC25A, CDC25B, CDC25C, CDC26, CDC27, CDC34, CDC37, CDC37L1, CDC40, CDC42, CDC42BPA, CDC42BPG, CDC42EP4, CDC42SE1, CDC42SE2,
CDC45, CDC50A, CDC5L, CDC6, CDC7, CDC73, CDCA2, CDCA3, CDCA4, CDCA5, CDCA7, CDCA7L, CDCA8, CDH1, CDH11, CDH15, CDH18, CDH2, CDH20, CDH22, CDH23, CDH24, CDH3, CDHR2, CDHR3,
CDHR4, CDIN1, CDIP1, CDIPT, CDK1, CDK10, CDK11A, CDK11B, CDK12, CDK13, CDK14, CDK16, CDK17, CDK18, CDK19, CDK20, CDK2AP1, CDK2AP2, CDK3, CDK4, CDK5, CDK5R1, CDK5R2, CDK5RAP1, CDK5RAP2,
CDK5RAP3, CDK6, CDK7, CDK8, CDK9, CDKAL1, CDKL2, CDKL3, CDKL5, CDKN1B, CDKN1C, CDKN2AIP, CDKN2C, CDKN2D, CDKN3, CDNF, CDON, CDR2, CDS1, CDS2, CDT1, CDV3, CDX2, CDYL, CEBPA,
CEBPD, CEBPG, CEBPZ, CEBPZOS, CECR2, CELF1, CELF2, CELF4, CELF6, CELSR1, CELSR2, CELSR3, CEMP1, CENATAC, CENPA, CENPB, CENPBD1P, CENPC, CENPF, CENPH, CENPI, CENPK, CENPL, CENPM, CENPN,
CENPO, CENPP, CENPQ, CENPS, CENPS-CORT, CENPT, CENPU, CENPV, CENPX, CEP104, CEP112, CEP120, CEP126, CEP131, CEP135, CEP15, CEP152, CEP162, CEP164, CEP170, CEP170B, CEP19, CEP192, CEP20, CEP250,
CEP290, CEP295, CEP350, CEP41, CEP43, CEP44, CEP57, CEP57L1, CEP63, CEP68, CEP70, CEP72, CEP76, CEP78, CEP83, CEP85, CEP85L, CEP89, CEP95, CEPT1, CERCAM, CERK, CERKL, CERS5, CERS6,
CERT1, CES2, CES5A, CETN2, CETN3, CFAP107, CFAP119, CFAP144, CFAP184, CFAP20, CFAP20DC, CFAP210, CFAP221, CFAP251, CFAP263, CFAP276, CFAP298, CFAP298-TCP10L, CFAP410, CFAP418, CFAP43, CFAP52, CFAP54, CFAP57, CFAP61,
CFAP68, CFAP73, CFAP92, CFAP96, CFAP97, CFAP99, CFB, CFDP1, CFHR4, CFL1, CFL2, CFLAR, CGB7, CGGBP1, CGN, CGNL1, CGRRF1, CHAC1, CHAC2, CHAF1A, CHAF1B, CHAMP1, CHCHD1, CHCHD10, CHCHD2,
CHCHD3, CHCHD4, CHCHD5, CHCHD6, CHCHD7, CHCT1, CHD1L, CHD2, CHD3, CHD4, CHD6, CHD7, CHD8, CHD9, CHDH, CHEK1, CHEK2, CHERP, CHFR, CHGA, CHGB, CHIC1, CHID1, CHIT1, CHKA,
CHKB, CHLSN, CHM, CHML, CHMP1A, CHMP1B, CHMP2A, CHMP2B, CHMP3, CHMP4A, CHMP4B, CHMP4C, CHMP5, CHMP7, CHN1, CHN2, CHODL, CHP1, CHPF, CHRAC1, CHRDL2, CHRM1, CHRNA4, CHRNA5, CHRNB1,
CHRNB2, CHST10, CHST11, CHST12, CHST14, CHST3, CHST7, CHSY1, CHTF18, CHTF8, CHTOP, CHUK, CHURC1, CHURC1-FNTB, CIAO1, CIAO2A, CIAO2B, CIAO3, CIAPIN1, CIART, CIB1, CIB4, CIBAR1, CIC, CIDEB,
CILK1, CIMIP2C, CINP, CIP2A, CIPC, CIRBP, CIRSR, CISD1, CISD2, CISD3, CISH, CITED2, CIZ1, CKAP2, CKAP2L, CKAP5, CKB, CKLF, CKLF-CMTM1, CKMT1A, CKMT2, CKS1B, CKS2, CLASP1, CLASP2,
CLASRP, CLBA1, CLCA4, CLCC1, CLCN3, CLCN5, CLCN6, CLCN7, CLDN17, CLDN4, CLDN6, CLDN9, CLDND1, CLDND2, CLEC16A, CLEC18C, CLEC9A, CLHC1, CLIC1, CLIC4, CLIP2, CLIP4, CLK1, CLK2, CLK3,
CLK4, CLN3, CLN5, CLN6, CLN8, CLNS1A, CLOCK, CLP1, CLPB, CLPP, CLPSL2, CLPTM1, CLPTM1L, CLPX, CLSPN, CLSTN3, CLTA, CLTC, CLTCL1, CLUH, CLUL1, CLVS2, CLYBL, CMAS, CMC2,
CMC4, CMIP, CMKLR2, CMPK2, CMSS1, CMTM3, CMTM4, CMTR1, CMTR2, CNBD2, CNBP, CNDP2, CNEP1R1, CNGA4, CNIH1, CNIH2, CNIH3, CNIH4, CNKSR2, CNKSR3, CNN3, CNNM2, CNNM3, CNNM4, CNOT1,
CNOT10, CNOT11, CNOT12, CNOT2, CNOT3, CNOT4, CNOT6, CNOT6L, CNOT7, CNOT8, CNOT9, CNP, CNPPD1, CNPY1, CNPY2, CNPY3, CNPY4, CNR1, CNST, CNTLN, CNTN2, CNTN5, CNTNAP1, CNTNAP2, CNTRL,
CNTROB, COA1, COA4, COA5, COA6, COA7, COA8, COASY, COBLL1, COCH, COG1, COG2, COG3, COG4, COG5, COG7, COG8, COIL, COL16A1, COL17A1, COL1A1, COL25A1, COL2A1, COL6A1, COL7A1,
COL8A1, COL9A2, COLEC11, COLGALT1, COMMD1, COMMD10, COMMD2, COMMD3, COMMD3-BMI1, COMMD4, COMMD5, COMMD6, COMMD7, COMMD8, COMMD9, COMT, COMTD1, COP1, COPA, COPB1, COPB2, COPE, COPG1, COPG2, COPS2,
COPS3, COPS4, COPS5, COPS6, COPS7A, COPS7B, COPS8, COPS9, COPZ1, COPZ2, COQ10A, COQ2, COQ3, COQ4, COQ5, COQ6, COQ7, COQ8A, COQ8B, COQ9, CORO1B, CORO1C, CORO2A, CORO2B, CORO6,
CORO7, CORO7-PAM16, COTL1, COX10, COX11, COX14, COX15, COX16, COX17, COX18, COX19, COX20, COX4I1, COX5A, COX6A1, COX6B1, COX6C, COX7A2, COX7A2L, COX7B, COX7C, COX8A, COXFA4, COXFA4L2, CPAP,
CPE, CPEB2, CPEB3, CPEB4, CPLANE2, CPLX2, CPNE1, CPNE2, CPNE3, CPNE5, CPNE8, CPOX, CPPED1, CPQ, CPS1, CPSF1, CPSF2, CPSF3, CPSF4, CPSF6, CPSF7, CPT1B, CPT2, CPZ, CRABP1,
CRACD, CRACDL, CRACR2A, CRACR2B, CRADD, CRAMP1, CRAT, CRB1, CRB3, CRBN, CRCP, CREB1, CREB3, CREB3L2, CREB3L4, CREB5, CREBBP, CREBL2, CREBRF, CREBZF, CRELD1, CRELD2, CREM, CRHR1, CRIP2,
CRIPAK, CRIPT, CRK, CRKL, CRLF3, CRLS1, CRMP1, CRNKL1, CRTAC1, CRTAP, CRTC1, CRTC2, CRTC3, CRY1, CRY2, CRYBA2, CRYBB2, CRYBG2, CRYBG3, CRYL1, CRYM, CRYZ, CRYZL1, CS, CSAD,
CSAG1, CSDE1, CSGALNACT1, CSGALNACT2, CSK, CSKMT, CSNK1A1, CSNK1D, CSNK1E, CSNK1G1, CSNK1G2, CSNK1G3, CSNK2A1, CSNK2B, CSPP1, CSRNP1, CSRNP2, CSRNP3, CSRP1, CSRP2, CST3, CSTB, CSTF1, CSTF2, CSTF3,
CT45A1, CT62, CTBP1, CTBP2, CTBS, CTC1, CTCF, CTDNEP1, CTDP1, CTDSP1, CTDSP2, CTDSPL, CTDSPL2, CTH, CTHRC1, CTIF, CTLA4, CTNNA1, CTNNA2, CTNNAL1, CTNNB1, CTNNBIP1, CTNNBL1, CTNND1, CTNND2,
CTPS1, CTPS2, CTR9, CTSA, CTSB, CTSC, CTSD, CTSF, CTSV, CTTN, CTU1, CTU2, CTXN1, CUEDC1, CUEDC2, CUL1, CUL2, CUL3, CUL4A, CUL4B, CUL5, CUL7, CUL9, CUTA, CUTC,
CUX1, CWC15, CWC22, CWC25, CWC27, CWF19L1, CWH43, CXCL3, CXCR4, CXorf38, CXorf58, CXXC1, CXXC4, CYB561, CYB561A3, CYB561D1, CYB561D2, CYB5A, CYB5B, CYB5D1, CYB5D2, CYB5R1, CYB5R2, CYB5R3, CYB5R4,
CYB5R5, CYBC1, CYC1, CYCS, CYFIP2, CYP1A1, CYP20A1, CYP2E1, CYP2R1, CYP2U1, CYP39A1, CYP4V2, CYP51A1, CYP7B1, CYREN, CYRIB, CYSTM1, CYTH1, CYTH2, CZIB, D2HGDH, DAAM1, DAB1, DACH1, DACT1,
DAG1, DAGLB, DALRD3, DAND5, DAO, DAP, DAP3, DAPK3, DARS1, DAXX, DAZAP1, DAZAP2, DBF4, DBF4B, DBI, DBN1, DBNDD1, DBNDD2, DBNL, DBP, DBR1, DBT, DCAF1, DCAF10, DCAF11,
DCAF12, DCAF13, DCAF16, DCAF17, DCAF4, DCAF5, DCAF6, DCAF8, DCAKD, DCBLD2, DCDC2B, DCHS2, DCK, DCLK2, DCLK3, DCLRE1A, DCLRE1B, DCLRE1C, DCP1A, DCP1B, DCPH1, DCT, DCTD, DCTN1, DCTN2,
DCTN3, DCTN4, DCTN5, DCTN6, DCTPP1, DCUN1D2, DCUN1D3, DCUN1D4, DCUN1D5, DCXR, DDA1, DDB1, DDB2, DDHD1, DDHD2, DDI2, DDIT3, DDIT4, DDN, DDOST, DDR1, DDX1, DDX10, DDX11, DDX17,
DDX18, DDX19A, DDX19B, DDX20, DDX21, DDX23, DDX24, DDX25, DDX27, DDX31, DDX39A, DDX39B, DDX3X, DDX3Y, DDX4, DDX41, DDX42, DDX46, DDX47, DDX49, DDX5, DDX50, DDX51, DDX52, DDX54,
DDX55, DDX56, DDX59, DDX6, DDX60L, DEAF1, DECR2, DEDD, DEDD2, DEF8, DEFB1, DEGS1, DEGS2, DEK, DELE1, DEMA1, DENND10, DENND11, DENND1A, DENND1B, DENND2A, DENND2B, DENND3, DENND4A, DENND4B,
DENND4C, DENND5A, DENND5B, DENND6A, DENND6B, DENR, DEPDC1, DEPDC1B, DEPDC4, DEPDC5, DEPDC7, DEPP1, DEPTOR, DERA, DERL1, DERL2, DERPC, DESI1, DESI2, DET1, DEXI, DFFA, DFFB, DGAT1, DGAT2,
DGCR2, DGCR8, DGKA, DGKB, DGKE, DGKH, DGKQ, DGLUCY, DGUOK, DHCR24, DHCR7, DHDDS, DHDH, DHFR, DHFR2, DHODH, DHPS, DHRS1, DHRS12, DHRS13, DHRS3, DHRS4L2, DHRSX, DHTKD1, DHX15,
DHX16, DHX29, DHX30, DHX32, DHX33, DHX34, DHX35, DHX36, DHX37, DHX38, DHX40, DHX8, DHX9, DIABLO, DIAPH1, DIAPH2, DIAPH3, DICER1, DIDO1, DIMT1, DIP2A, DIP2C, DIP2C-AS1, DIPK1B, DIPK2A,
DIRAS2, DIS3, DIS3L, DIS3L2, DISC1, DISP3, DIXDC1, DKC1, DKFZp434P228, DLAT, DLC1, DLD, DLEU1, DLG1, DLG2, DLG3, DLG4, DLG5, DLGAP3, DLGAP4, DLGAP5, DLL1, DLL3, DLL4, DLST,
DLX1, DLX3, DLX4, DMAC2, DMAC2L, DMAP1, DMC1, DMD, DMGDH, DMPK, DMRTA1, DMTF1, DMWD, DMXL1, DMXL2, DNA2, DNAAF10, DNAAF19, DNAAF3, DNAAF4, DNAAF5, DNAAF8, DNAAF9, DNAH14, DNAH17,
DNAH2, DNAH6, DNAH7, DNAH9, DNAI1, DNAI2, DNAI4, DNAI7, DNAJA1, DNAJA2, DNAJA3, DNAJB1, DNAJB11, DNAJB12, DNAJB14, DNAJB2, DNAJB4, DNAJB5, DNAJB6, DNAJB9, DNAJC1, DNAJC10, DNAJC11, DNAJC12, DNAJC13,
DNAJC14, DNAJC16, DNAJC17, DNAJC19, DNAJC2, DNAJC21, DNAJC24, DNAJC25, DNAJC25-GNG10, DNAJC27, DNAJC3, DNAJC30, DNAJC4, DNAJC5, DNAJC6, DNAJC7, DNAJC8, DNAL1, DNASE1, DNASE1L1, DNASE1L2, DNASE1L3, DNASE2, DNHD1, DNLZ,
DNM1, DNM1L, DNMT1, DNMT3A, DNMT3B, DNPEP, DNPH1, DNTTIP1, DNTTIP2, DOC2A, DOCK11, DOCK2, DOCK4, DOCK7, DOCK8, DOHH, DOK1, DOK4, DOK6, DOLK, DOLPP1, DONSON, DOP1A, DOP1B, DORIP1,
DOT1L, DPAGT1, DPCD, DPF1, DPF2, DPF3, DPH1, DPH2, DPH3, DPH5, DPH7, DPM1, DPM2, DPP3, DPP4, DPP6, DPP8, DPP9, DPRX, DPY19L1, DPY19L2, DPY19L3, DPY19L4, DPY30, DPYSL2,
DPYSL3, DPYSL5, DR1, DRAM1, DRAM2, DRAP1, DRAXIN, DRC10, DRC2, DRC3, DRC4, DRC7, DRC8, DRC9, DRD3, DRD4, DRG1, DRG2, DRGX, DROSHA, DSCAM, DSCC1, DSE, DSN1, DST,
DSTN, DTD1, DTD2, DTHD1, DTL, DTNB, DTNBP1, DTWD1, DTWD2, DTX3L, DTYMK, DUS1L, DUS2, DUS3L, DUS4L, DUSP1, DUSP10, DUSP11, DUSP12, DUSP14, DUSP15, DUSP16, DUSP18, DUSP2, DUSP22,
DUSP23, DUSP26, DUSP28, DUSP3, DUSP7, DUSP8, DUT, DVL2, DVL3, DXO, DYDC1, DYDC2, DYM, DYNC1H1, DYNC1I2, DYNC1LI1, DYNC1LI2, DYNC2H1, DYNC2I1, DYNC2I2, DYNLL1, DYNLL2, DYNLRB1, DYNLRB2, DYNLT1,
DYNLT2, DYNLT2B, DYNLT3, DYRK1A, DYRK1B, DYRK2, DYRK3, DYRK4, DZANK1, DZIP3, E2F1, E2F2, E2F3, E2F4, E2F5, E2F6, E2F7, E2F8, E4F1, EAF1, EAF2, EAPP, EARS2, EBAG9, EBF1,
EBF2, EBNA1BP2, EBP, EBPL, ECD, ECE1, ECE2, ECH1, ECHDC1, ECHDC2, ECHDC3, ECHS1, ECI1, ECI2, ECPAS, ECSIT, ECT2, EDC3, EDC4, EDEM1, EDEM2, EDEM3, EDF1, EDN2, EDRF1,
EEA1, EED, EEF1A1, EEF1AKMT2, EEF1AKMT3, EEF1AKMT4, EEF1AKMT4-ECE2, EEF1B2, EEF1D, EEF1E1, EEF1E1-BLOC1S5, EEF1G, EEF2, EEF2K, EEF2KMT, EEFSEC, EFCAB10, EFCAB11, EFCAB12, EFCAB13, EFCAB14, EFCAB5, EFCAB6, EFCAB7, EFEMP2,
EFHB, EFHC1, EFHC2, EFHD2, EFL1, EFNA1, EFNA3, EFNA4, EFNA5, EFNB3, EFR3B, EFTUD2, EGFL7, EGLN2, EGLN3, EGR1, EGR3, EGR4, EHD1, EHMT1, EHMT2, EI24, EID1, EIF1, EIF1AD,
EIF1AX, EIF1AY, EIF1B, EIF2A, EIF2AK1, EIF2AK2, EIF2AK3, EIF2AK4, EIF2B1, EIF2B2, EIF2B3, EIF2B5, EIF2D, EIF2S1, EIF2S2, EIF2S3, EIF3A, EIF3B, EIF3D, EIF3E, EIF3F, EIF3G, EIF3H, EIF3I, EIF3J,
EIF3K, EIF3L, EIF3M, EIF4A1, EIF4A2, EIF4A3, EIF4B, EIF4E2, EIF4EBP1, EIF4EBP3, EIF4ENIF1, EIF4G1, EIF4G2, EIF4G3, EIF4H, EIF5, EIF5A, EIF5A2, EIF5B, EIF6, EIPR1, ELAC1, ELAC2, ELAPOR1, ELAPOR2,
ELAVL1, ELAVL2, ELAVL3, ELAVL4, ELF1, ELF2, ELFN1, ELK1, ELK4, ELL, ELL2, ELL3, ELMO2, ELMO3, ELMOD2, ELMOD3, ELOA, ELOB, ELOC, ELOVL1, ELOVL4, ELOVL5, ELOVL6, ELOVL7, ELP1,
ELP2, ELP3, ELP4, ELP5, ELP6, EMC1, EMC10, EMC2, EMC3, EMC4, EMC6, EMC7, EMC8, EMC9, EME1, EME2, EMG1, EML2, EML3, EML4, EML6, EMP2, EMP3, EMSY, EMX1,
EMX2, EN2, ENAH, ENC1, ENDOG, ENDOV, ENGASE, ENHO, ENKD1, ENKUR, ENO1, ENO2, ENO3, ENO4, ENOPH1, ENOSF1, ENOX1, ENOX2, ENPP3, ENPP4, ENPP5, ENTPD5, ENTPD6, ENTPD7, ENTPD8,
ENTR1, ENTREP3, ENY2, EOGT, EOLA1, EOLA2, EOMES, EP300, EP400, EP400P1, EPB41, EPB41L3, EPB41L4A, EPB41L4B, EPB41L5, EPC1, EPC2, EPCAM, EPG5, EPHA4, EPHA6, EPHX1, EPM2A, EPM2AIP1, EPN1,
EPOR, EPRS1, EPS15, EPS8, EPS8L1, EPS8L2, ERAL1, ERAP1, ERBB2, ERBB3, ERBIN, ERC1, ERC2, ERCC1, ERCC3, ERCC4, ERCC5, ERCC6L2, ERCC8, ERF, ERFE, ERGIC1, ERGIC2, ERGIC3, ERH,
ERI1, ERI2, ERI3, ERICH1, ERICH6, ERLEC1, ERLIN1, ERLIN2, ERMAP, ERMARD, ERMP1, ERN1, ERO1A, ERO1B, ERP29, ERV3-1, ERVK3-1, ESAM, ESCO1, ESCO2, ESD, ESF1, ESPL1, ESPN, ESR2,
ESRP1, ESRP2, ESRRA, ESRRB, ESRRG, ESS2, ESYT1, ESYT2, ESYT3, ETAA1, ETF1, ETFA, ETFBKMT, ETFDH, ETFRF1, ETHE1, ETNK1, ETNK2, ETNPPL, ETS1, ETS2, ETV1, ETV2, ETV3, ETV4,
ETV6, EVA1C, EVC, EVC2, EVI5, EVI5L, EVL, EWSR1, EXD1, EXD2, EXD3, EXO1, EXO5, EXOC1, EXOC2, EXOC3, EXOC4, EXOC5, EXOC6, EXOC6B, EXOC7, EXOC8, EXOG, EXOSC1, EXOSC10,
EXOSC2, EXOSC3, EXOSC4, EXOSC5, EXOSC6, EXOSC7, EXOSC8, EXOSC9, EXT1, EXTL2, EYA3, EYS, EZH2, EZR, F11R, F12, F2RL3, F7, F8, FA2H, FAABTP, FAAH, FAAH2, FAAP20, FAAP24,
FABP5, FADD, FADS1, FADS2, FADS3, FAF1, FAF2, FAH, FAHD1, FAHD2A, FAHD2B, FAIM, FAIM2, FAM107B, FAM110A, FAM110D, FAM111A, FAM117A, FAM117B, FAM120A, FAM120AOS, FAM120B, FAM120C, FAM124B, FAM133A,
FAM133B, FAM135A, FAM13A, FAM13B, FAM13C, FAM149A, FAM149B1, FAM151B, FAM161A, FAM161B, FAM162A, FAM168A, FAM168B, FAM171A2, FAM174A, FAM174B, FAM174C, FAM177A1, FAM177B, FAM178B, FAM184A, FAM184B, FAM185A, FAM187A, FAM193A,
FAM193B, FAM204A, FAM20B, FAM216A, FAM219A, FAM219B, FAM220A, FAM221A, FAM222A, FAM222B, FAM227A, FAM227B, FAM228B, FAM229A, FAM229B, FAM234A, FAM241B, FAM24B, FAM32A, FAM3C, FAM47E, FAM53B, FAM53C, FAM76A, FAM76B,
FAM78B, FAM81A, FAM86C1P, FAM89B, FAM8A1, FAM91A1, FAN1, FANCA, FANCB, FANCC, FANCD2, FANCE, FANCG, FANCI, FANCL, FANCM, FANK1, FAR1, FAR2, FARP1, FARP2, FARS2, FARSA, FARSB, FASN,
FASTKD1, FASTKD2, FASTKD3, FASTKD4, FASTKD5, FAU, FAXC, FBF1, FBH1, FBL, FBLL1, FBLN7, FBN2, FBN3, FBRS, FBRSL1, FBXL12, FBXL13, FBXL14, FBXL15, FBXL16, FBXL17, FBXL18, FBXL19, FBXL20,
FBXL3, FBXL4, FBXL5, FBXL6, FBXL8, FBXL9P, FBXO10, FBXO11, FBXO15, FBXO21, FBXO22, FBXO24, FBXO25, FBXO28, FBXO3, FBXO30, FBXO31, FBXO32, FBXO33, FBXO34, FBXO36, FBXO38, FBXO4, FBXO41, FBXO42,
FBXO43, FBXO45, FBXO46, FBXO5, FBXO6, FBXO7, FBXO8, FBXO9, FBXW11, FBXW2, FBXW4, FBXW5, FBXW7, FBXW8, FBXW9, FCF1, FCGRT, FCHO1, FCHSD2, FCN2, FCSK, FDFT1, FDPS, FDX1, FDXACB1,
FDXR, FECH, FEM1A, FEM1B, FEM1C, FEN1, FER, FERRY3, FEV, FEZ1, FGD1, FGD2, FGD6, FGF11, FGF13, FGF2, FGF21, FGF22, FGF5, FGF9, FGFR1OP2, FGFR4, FGFRL1, FGGY, FH,
FHDC1, FHIP1B, FHL1, FHL2, FHOD1, FIBP, FICD, FIG4, FIGNL1, FILIP1L, FIP1L1, FIRRM, FITM1, FITM2, FIZ1, FJX1, FKBP10, FKBP11, FKBP14, FKBP1A, FKBP2, FKBP3, FKBP4, FKBP5, FKBP7,
FKBP8, FKBPL, FKTN, FLAD1, FLCN, FLII, FLNA, FLNB, FLOT1, FLOT2, FLT3LG, FLVCR1, FLVCR2, FLYWCH2, FMC1, FMN2, FMNL1, FMNL2, FMNL3, FMR1, FN1, FN3K, FN3KRP, FNBP1, FNBP4,
FNDC3A, FNDC3B, FNDC5, FNIP1, FNIP2, FNTA, FNTB, FOCAD, FOLR1, FOS, FOSB, FOSL2, FOXB1, FOXC1, FOXD1, FOXD3, FOXG1, FOXI3, FOXJ1, FOXJ3, FOXK1, FOXK2, FOXM1, FOXN2, FOXN3,
FOXO3, FOXO6, FOXP1, FOXP2, FOXP4, FOXRED1, FOXRED2, FPGS, FPGT, FRA10AC1, FRAS1, FRAT1, FRAT2, FREM1, FRG1, FRMD3, FRMD5, FRMD6, FRMD8, FRMPD2, FRS2, FRS3, FRY, FRYL, FSAF1,
FSBP, FSCN1, FSD1L, FSIP1, FSTL3, FTCDNL1, FTH1, FTL, FTO, FTSJ1, FTSJ3, FUBP1, FUBP3, FUCA1, FUNDC1, FUNDC2, FUOM, FURIN, FUS, FUT1, FUT4, FUT8, FUT9, FUZ, FXN,
FXR2, FXYD6, FYCO1, FYN, FYRD1, FYTTD1, FZD1, FZD6, FZD7, FZD8, FZD9, FZR1, G2E3, G3BP1, G3BP2, G6PC3, G6PD, GAA, GAB1, GABARAP, GABARAPL1, GABARAPL2, GABBR1, GABBR2, GABPA,
GABPB1, GABPB2, GABRA2, GABRA6, GABRB2, GABRB3, GABRG3, GADD45A, GADD45G, GADD45GIP1, GAK, GAL3ST1, GALC, GALE, GALK1, GALK2, GALNS, GALNT1, GALNT10, GALNT11, GALNT13, GALNT15, GALNT16, GALNT17, GALNT18,
GALNT2, GALNT3, GALNT4, GALNT7, GALNT9, GALT, GAN, GANAB, GANC, GAPDH, GAPVD1, GAR1, GAREM2, GARIN5A, GARNL3, GARRE1, GARS1, GART, GAS2, GAS2L1, GAS2L3, GASK1B, GATA6, GATAD1, GATAD2A,
GATAD2B, GATB, GATC, GATD1, GATM, GBA1, GBF1, GBX2, GCA, GCAT, GCC1, GCC2, GCDH, GCFC2, GCK, GCLC, GCLM, GCN1, GCNT2, GCSH, GDAP1, GDAP2, GDE1, GDF11, GDF15,
GDF5, GDF9, GDI1, GDI2, GDPD1, GDPD5, GDPGP1, GEM, GEMIN4, GEMIN5, GEMIN6, GEMIN7, GEMIN8, GEN1, GET1, GET3, GET4, GFAP, GFER, GFI1, GFI1B, GFM1, GFM2, GFOD1, GFOD2,
GFPT1, GFUS, GFY, GGA1, GGA2, GGA3, GGACT, GGCT, GGCX, GGH, GGNBP2, GGT7, GHDC, GHITM, GHRL, GID4, GID8, GIGYF2, GIN1, GINM1, GINS2, GINS3, GIPC1, GIPC2, GIT1,
GIT2, GJC1, GJD2, GK, GK5, GKAP1, GLA, GLB1, GLB1L, GLB1L2, GLB1L3, GLCCI1, GLCE, GLE1, GLG1, GLI1, GLI4, GLIS2, GLMN, GLMP, GLO1, GLOD4, GLOD5, GLP2R, GLRA3,
GLRX, GLRX2, GLRX3, GLRX5, GLS2, GLT8D1, GLT8D2, GLUD1, GLUL, GLYCTK, GLYR1, GM2A, GMCL1, GMDS, GMEB2, GMFB, GMNN, GMPPA, GMPPB, GMPR2, GNA11, GNA12, GNA13, GNAI2, GNAI3,
GNAL, GNAO1, GNAQ, GNAS, GNAZ, GNB1, GNB1L, GNB2, GNB3, GNB4, GNB5, GNE, GNG2, GNG4, GNG8, GNL1, GNL2, GNL3, GNL3L, GNMT, GNPAT, GNPDA1, GNPDA2, GNPNAT1, GNPTAB,
GNPTG, GNS, GOLGA1, GOLGA2, GOLGA3, GOLGA4, GOLGA5, GOLGA7, GOLGA7B, GOLGA8A, GOLGA8B, GOLIM4, GOLM1, GOLM2, GOLPH3, GOLPH3L, GOLT1B, GON4L, GOPC, GORAB, GORASP2, GOSR1, GOSR2, GOT1, GOT2,
GPA33, GPAA1, GPALPP1, GPAM, GPANK1, GPAT3, GPAT4, GPATCH11, GPATCH2L, GPATCH3, GPATCH4, GPATCH8, GPBP1, GPBP1L1, GPC1, GPC3, GPC4, GPC5, GPCPD1, GPD1, GPD2, GPER1, GPHN, GPHRA, GPI,
GPKOW, GPM6B, GPN1, GPN2, GPN3, GPNMB, GPR107, GPR108, GPR12, GPR137, GPR137C, GPR146, GPR155, GPR156, GPR158, GPR173, GPR176, GPR180, GPR19, GPR21, GPR3, GPR6, GPR68, GPR78, GPR85,
GPRASP3, GPRC5A, GPRC5B, GPRC5C, GPRIN1, GPRIN3, GPS1, GPS2, GPSM1, GPSM2, GPSM3, GPT2, GPX1, GPX4, GRAMD1A, GRAMD2B, GRAMD4, GRB2, GRB7, GREB1, GRHL3, GRHPR, GRIA2, GRIA4, GRID2
